Kinase: PDK1/Pdpk1
Species: Rattus norvegicus
Database: PTMsigDB
Category: kinase substrate sites curated by PhosphoSitePlus

Substrates and sites (4):
- Q06226: T256
- Kidins220 (kinase D-interacting substrate 220): S918
- Prkcz (protein kinase C, zeta): T560; T410
- Rps6kb1 (ribosomal protein S6 kinase B1): T412
